Organism: Homo sapiens
Source: TransmiR v3, literature

Activated microRNAs (3):
- hsa-mir-203: PMID 25658920
- hsa-mir-29b: PMID 25592039
- hsa-mir-134: Saos-2;HEK-293T, Luciferase reporter assay; PMID 32238141

Repressed microRNAs (2):
- hsa-mir-155: PMID 22170100
- hsa-let-7a-1: HT29, ChIP, Luciferase reporter assay; PMID 29695839

Transcription factor: IRF1 (interferon regulatory factor 1)
